Organism: Homo sapiens
Source: Gene Ontology annotations
Aspect: molecular function
Evidence codes: IBA biological aspect of ancestor

Genes annotated directly (1):
- RAG1 (recombination activating 1): contributes to, IBA

GO term: double-stranded DNA endonuclease activity
Catalysis of the hydrolysis of ester linkages within a double-stranded DNA molecule by creating internal breaks.
Identifier: GO:1990238
Synonyms: double-stranded DNA endodeoxyribonuclease activity
Parent terms: is a DNA endonuclease activity; is a hydrolase activity, acting on ester bonds
